ZNF746 (zinc finger protein 746)
Homo sapiens, ChEA3, GTEx co-expression library

Content: the 300 genes whose expression follows the factor's most closely across GTEx samples

Co-expressed genes (300):
XPO6, RASGRP4, C3orf62, DOK3, GLT1D1, NME8, TNFRSF10C, FGD3, NCF2, FRAT1, C5AR2, FRAT2, LILRB3, SIRPB1, BIN2, NCF4, LILRA2, MYO1F, ARL11, ZDHHC18, SELPLG, TREML2, REM2, C16orf54, PELATON,
SIRPB2, LPAR2, C3orf86P, PIK3CG, ST20, CYB5R4, SPI1, CKLF, ADGRE2, HCK, PLXNC1, RGS19, GRK6, MAK, CSF2RA, PEAK3, GPSM3, MEFV, FPR2, IGSF6, HCG27, CXCR1, IL18RAP, NFE2, IL17RA,
FCGR2A, ICAM3, C19orf38, GPR141, RIPOR2, LRRC25, NLRP12, GMIP, CSF3R, APOBEC3A, SLC12A9, FPR1, TBXAS1, CCNJL, S1PR4, CFP, AP5B1, ARRB2, WAS, EVI2B, LINC00937, CD300LF, LILRA6, CYTH4, SMAP2,
AQP9, SIGLEC9, TLR1, FGR, SIGLEC5, VSIR, LILRA1, VAV1, RNF149, ABTB1, CEACAM4, VIM-AS1, LINC01270, DHRS13, ARHGAP9, CXCR2, LINC00528, FUT7, TYROBP, S100Z, ADAM8, QTGAL, TLR8, PSTPIP1, APBB1IP,
NFAM1, DHX34, HRH2, DPEP2, OSCAR, IFITM2, ADGRG3, CPPED1, SLC22A4, CSNK1A1L, SHKBP1, TIPE2, CLEC4A, PGS1, NAIP, ALOX5, ARHGAP25, FAM157A, RGL4, RGS18, RIN3, B9D2, TOP3A, APOBR, RARA-AS1,
TACC3, ARHGDIB, GAPT, NFE4, SIGLEC7, ADGRE3, HBB, USB1, RHOG, TOR2A, P2RY13, TSEN34, NT5DC4, NCF1B, CLEC4E, EFHD2, SIGLEC14, ZNF467, MTX1, SOWAHD, SLC9A8, ITGAM, JAML, PFKFB4, XKR8,
ZNF18, GMFG, TREML3P, EFCAB8, SNX20, NLRC4, MXD3, PTAFR, CWF19L1, MYD88, NCF4-AS1, MSRB1, FFAR2, THEMIS2, ALOX5AP, CEACAM3, PIRAT1, RPS6KA1, SLA, KCNE1, PILRA, TLR2, CD53, C1orf162, CEP19,
TLR6, CR1, HCLS1, SELL, NCF1C, TNFSF8, JAK3, UBXN2B, FAM53C, FCER1G, LINC01271, ITGAX, NHSL2, IMPDH1, ZNF200, ALPL, FCGR1BP, TPK1, PRAM1, HBA2, LINC00593, PYGL, PROK2, CYBC1, CEACAM21,
MBOAT7, CSF2RB, AGTRAP, H3-3A, TREM1, LAPTM5, LINC00243, CD33, ZNF230, BST1, LST1, CARD8-AS1, SECTM1, TUBB1, LINC02285, LILRB2, TMEM71, LINC01506, LINC01410, KIAA0825, STXBP2, AOAH, ITGB2, LYN, LAT2,
PIK3CD-AS1, NCF1, SPATA1, COTL1, LUCAT1, VNN3P, CST7, HLA-C, FYB1, CD300C, PIK3R5, TLR9, NPL, PLBD1, SENCR, TLR5, TNFSF13B, PADI4, SLC11A1, CDA, IL10RB, PPM1M, ARID3A, MSL3, CIDEB,
GCA, DUSP18, GP9, NARF, PHF21A, KCNH7, LRFN1, LCP1, RNF24, FLOT2, PIK3CD, LILRA5, MNDA, NCR1, OPRL1, ZNF319, CRLF3, MKNK1-AS1, FMNL1, RAB43, MMP25, RAC2, GPR65, ARHGAP30, AOAH-IT1,
NAIF1, R3HDM4, IGFLR1, MCTP2, VASP, ANKRD55, KCNE3, CNPY3, TASL, BASP1-AS1, CORO1A, FERMT3, CCR2, LINC02288, PTCRA, CHIC2, DEF6, MILR1, CLEC4D, CCR1, CNEP1R1, H2BC4, CYRIB, PSMB8-AS1, USP15
